Organism: Mus musculus
Source: miEAA, miRWalk GO mature

microRNAs (6):
mmu-miR-541-5p, mmu-miR-709, mmu-miR-29a-3p, mmu-miR-7b-5p, mmu-miR-29b-3p, mmu-miR-17-5p

microRNA set: GO0043046 dna methylation involved in gamete generation
